Organism: Caenorhabditis elegans
Source: Alliance of Genome Resources disease annotations
Evidence codes: IEA electronic annotation

Associated genes (1):
- pgk-1: implicated via orthology, IEA based on PGK1 (Hsa)

Disease: phosphoglycerate kinase 1 deficiency
A glucose metabolism disease characterized by impaired ability to break down glucose resulting in the variable presentation of hemolytic anemia, myopathy, and neurologic anomalies that has material basis in hemizygous or homozygous mutation in the PGK1 gene on chromosome Xq21.1.
Identifier: DOID:0111933
Synonyms: glycogenosis due to phosphoglycerate kinase 1 deficiency; glycogen storage disease due to phosphoglycerate kinase 1 deficiency; GSD due to phosphoglycerate kinase 1 deficiency; PGK1 deficiency; PGK deficiency; phosphoglycerate kinase 1 deficiency with levo-dopa-responsive parkinsonism
Parent terms: is a X-linked recessive disease; is a glucose metabolism disease
